# Congenital Stationary Night Blindness 2B

Organism: Rattus norvegicus
Source: Rat Genome Database disease ontology annotations
Evidence codes: ISO sequence orthology

Genes annotated directly (2):
- Rims2 (regulating synaptic membrane exocytosis 2): ISO from ClinVar PMID:16199547
- Cabp4 (calcium binding protein 4): ISO from OMIM; ISO from ClinVar PMID:16960802

Identifier: DOID:9004066
Synonyms: cone-rod synaptic disorder, congenital nonprogressive; congenital stationary night blindness, incomplete, autosomal recessive; congenital stationary night blindness, type 2B; CRSD; CSNB2B
Parent terms: is a congenital stationary night blindness
